# resistance to chemicals: decreased (isobavachalcone)

Organism: Candida albicans SC5314
Source: Candida Genome Database phenotype annotations

Genes whose perturbation gives this phenotype (1):
- ENO1 (phosphopyruvate hydratase): null, heterozygous diploid, classical genetics PMID:38995732

Parent terms: is a resistance to chemicals: decreased
